# Sjögren-Larsson syndrome

Organism: Homo sapiens
Source: Orphanet rare diseases and associated genes

A rare neurocutaneous disorder caused by an inborn error of lipid metabolism and characterized by congenital ichthyosis, intellectual deficit, and spasticity.

Associated genes (1):
- ALDH3A2 (aldehyde dehydrogenase 3 family member A2): disease-causing germline mutation(s)

Identifier: ORPHA:816
Parent terms: is a Disorder of phospholipids, sphingolipids and fatty acids biosynthesis with central nervous system predominant involvement; is a Autosomal ichthyosis syndrome with prominent neurologic signs; is a Neurometabolic disease; is a Rare syndromic intellectual disability without multiple congenital anomalies/dysmorphic syndrome; is a Rare disorder with progressive predominantly macular disorder as a major feature
